Sall3 (spalt like transcription factor 3)
Mus musculus, DoRothEA, low-confidence levels D and E

Confidence scale: A (highest, curated) to E (lowest, predicted from motifs or co-expression)

Confidence E, negative mode of regulation (1):
Hdac9

Confidence E, positive mode of regulation (122):
Nxph1, Nkx2-1, Krtap5-2, Banf2, Krtap1-5, Slc22a6, Sowaha, Cylc1, Cimip1, Lypd4, Ulbp1, Sbk2, Rpl10l, Krtap3-2, Dnmt3a, Myo18b, Krt33a, Pou3f4, Crh, Cyp24a1, Trpv4, Actl9, Slc35f4, Defb36, Htr5a,
Cst9, Lhx1, Gpr6, Dmrtb1, Spata31d1b, Ptpn5, Serpina7, Rbmxl2, Mt4, Bpifa1, Aqp2, Pmch, Cpn1, Plppr5, Ngb, Adam2, Barhl2, Pnlip, Cacng2, Dmrt3, Spata31d1a, Pth, Slc32a1, Spata31d1c, Gata5,
Spmip9, Spaca4, Cstdc2, Cby2, Mmd2, Gh, Fscb, Spata31d1d, Pdcl2, Ncan, Ccdc42, Hoxb13, Tex55, Nkx2-2, Krt82, Prr35, Csn3, Htr2c, Spata16, Garin5b, Sall1, Gad2, Lrrc10, Neurod6, Spaca1,
Adrb3, Dgkk, Uncx, Adcy8, Fezf2, Krtap8-1, Ntf5, Six6, Zic3, Cfap107, Tmem235, Ccer1, Bpifa5, Bnip5, Egr4, Ctxn3, Prr9, Krtap3-3, Nhlh2, Crym, Adam30, Krtap4-7, Krt33b, Dmrt1, Znrf4,
Tmem132d, Cacng3, Slc25a31, Hdgfl1, Barx1, C1ql2, Abcg8, Adad1, Csn1s1, Marchf11, Barhl1, Krt32, Trh, Hcrt, Slc17a6, Krt31, Vstm2b, Myod1, D630023F18Rik, Garin3, Gabra3, Pdha2
